GO term: mitotic sister chromatid segregation
Species: Sus scrofa
Database: Gene Ontology annotations
Description: The cell cycle process in which replicated homologous chromosomes are organized and then physically separated and apportioned to two sets during the mitotic cell cycle. Each replicated chromosome, composed of two sister chromatids, aligns at the cell equator, paired with its homologous partner. One homolog of each morphologic type goes into each of the resulting chromosome sets.
Identifier: GO:0000070
Synonyms: mitotic chromosome segregation
Parent terms: is a sister chromatid segregation; is a mitotic cell cycle process; part of mitotic nuclear division
Child terms with annotated genes: mitotic spindle elongation (6); mitotic chromosome condensation (11); mitotic chromosome movement towards spindle pole (5); mitotic metaphase chromosome alignment (48); mitotic sister chromatid separation (3); mitotic spindle assembly (34)
Aspect: biological process
Evidence codes: IBA biological aspect of ancestor; IEA electronic annotation

Genes annotated directly (6):
- ZW10 (zw10 kinetochore protein): involved in, IBA; IEA
- TUBG2 (tubulin gamma 2): involved in, IBA
- MIS12 (MIS12 kinetochore complex component): involved in, IBA
- CENPI (centromere protein I): involved in, IEA; IBA
- NCAPG2 (non-SMC condensin II complex subunit G2): involved in, IBA
- ZWINT (ZW10 interacting kinetochore protein): involved in, IBA; IEA

Genes annotated directly: involved in, IEA (13):
- INO80 (INO80 complex ATPase subunit)
- NIPBL (NIPBL cohesin loading factor)
- WAPL (WAPL cohesin release factor)
- ESPL1 (extra spindle pole bodies like 1, separase)
- SPAG5 (sperm associated antigen 5)
- SKA1 (spindle and kinetochore associated complex subunit 1)
- NSL1 (NSL1 component of MIS12 kinetochore complex)
- SKA2 (spindle and kinetochore associated complex subunit 2)
- KNSTRN (kinetochore localized astrin (SPAG5) binding protein)
- SKA3 (spindle and kinetochore associated complex subunit 3)
- PLK1 (polo like kinase 1)
- RAN (RAN, member RAS oncogene family)
- KLHL22 (kelch like family member 22)

Further genes annotated to more specific terms (86):
- SMC1A (structural maintenance of chromosomes 1A)
- A0A4X1U928
- PSRC1 (proline and serine rich coiled-coil 1)
- MAP10 (microtubule associated protein 10)
- SMC3 (structural maintenance of chromosomes 3)
- TEX14 (testis expressed 14, intercellular bridge forming factor)
- CDCA8 (cell division cycle associated 8)
- BECN1 (beclin 1)
- SPICE1 (spindle and centriole associated protein 1)
- NUDC (nuclear distribution C, dynein complex regulator)
- RACGAP1 (Rac GTPase activating protein 1)
- CCDC66 (coiled-coil domain containing 66)
- KIF18A (kinesin family member 18A)
- A0A8W4FKF4
- RRS1 (ribosome biogenesis regulator 1 homolog)
- CEP192 (centrosomal protein 192)
- CCDC61 (coiled-coil domain containing 61)
- VPS4B (vacuolar protein sorting 4 homolog B)
- RAB11A (RAB11A, member RAS oncogene family)
- KIF4A (kinesin family member 4A)
- AURKB (aurora kinase B)
- NUSAP1 (nucleolar and spindle associated protein 1)
- VPS4A (vacuolar protein sorting 4 homolog A)
- KIF11 (kinesin family member 11)
- A0A287B5T7
- KIF2C (kinesin family member 2C)
- A0A287BKF7
- CHMP1A (charged multivesicular body protein 1A)
- RHOA (ras homolog family member A)
- KIF22 (kinesin family member 22)
- MAD1L1 (mitotic arrest deficient 1 like 1)
- CUL3 (cullin 3)
- ABRAXAS1 (abraxas 1, BRCA1 A complex subunit)
- CENPA (centromere protein A)
- WRAP73 (WD repeat containing, antisense to TP73)
- CHMP6 (charged multivesicular body protein 6)
- F2Z5K9
- KIF18B (kinesin family member 18B)
- KIF3B (kinesin family member 3B)
- NDC80 (NDC80 kinetochore complex component)
- CDC23 (cell division cycle 23)
- CHMP2A (charged multivesicular body protein 2A)
- AKAP8 (A-kinase anchoring protein 8)
- ANKRD53 (ankyrin repeat domain 53)
- KIF23 (kinesin family member 23)
- PHF13 (PHD finger protein 13)
- NCAPH (non-SMC condensin I complex subunit H)
- H3-3A (H3.3 histone A)
- CHMP4A (charged multivesicular body protein 4A)
- STAG1 (STAG1 cohesin complex component)
- NUF2 (NUF2 component of NDC80 kinetochore complex)
- PRC1 (protein regulator of cytokinesis 1)
- MAP9 (microtubule associated protein 9)
- NCAPD3 (non-SMC condensin II complex subunit D3)
- ABRAXAS2 (abraxas 2, BRISC complex subunit)
- MZT1 (mitotic spindle organizing protein 1)
- NCAPD2 (non-SMC condensin I complex subunit D2)
- CENPE (centromere protein E)
- AKAP8L (A-kinase anchoring protein 8 like)
- A0A8W4FM65
- BCCIP (BRCA2 and CDKN1A interacting protein)
- KPNB1 (karyopherin subunit beta 1)
- NCAPH2 (non-SMC condensin II complex subunit H2)
- SMC2 (structural maintenance of chromosomes 2)
- KIF14 (kinesin family member 14)
- SPDL1 (spindle apparatus coiled-coil protein 1)
- KATNB1 (katanin regulatory subunit B1)
- KIFC1 (kinesin family member C1)
- SMC4 (structural maintenance of chromosomes 4)
- TPX2 (TPX2 microtubule nucleation factor)
- MISP (mitotic spindle positioning)
- NCAPG (non-SMC condensin I complex subunit G)
- NUP62 (nucleoporin 62)
- RANGRF (RAN guanine nucleotide release factor)
- PRODH2 (proline dehydrogenase 2)
- CENPC (centromere protein C)
- EML4 (EMAP like 4)
- CHMP2B (charged multivesicular body protein 2B)
- UHRF1 (ubiquitin like with PHD and ring finger domains 1)
- CHMP5 (charged multivesicular body protein 5)
- ARHGEF10 (Rho guanine nucleotide exchange factor 10)
- CHEK2 (checkpoint kinase 2)
- CDT1 (chromatin licensing and DNA replication factor 1)
- PRICKLE1 (prickle planar cell polarity protein 1)
- CLASP1 (cytoplasmic linker associated protein 1)
- ZNF207 (zinc finger protein 207)
